Gene set: methyl 5-chloro-4,5-didehydrojasmonate
Species: Homo sapiens
Database: Harmonizome dataset CTD Gene-Chemical Interactions
Link: http://ctdbase.org/detail.go?type=chem&acc=C555027
Set type: chemical
Association: gene-chemical associations by manual literature curation
Measurement: association by literature curation

Genes (7):
- BCL2 (BCL2 apoptosis regulator)
- BID (BH3 interacting domain death agonist)
- CASP3 (caspase 3)
- CASP8 (caspase 8)
- CASP9 (caspase 9)
- TNFRSF10B (TNF receptor superfamily member 10b)
- XIAP (X-linked inhibitor of apoptosis)
